Organism: Mus musculus
Source: MSigDB 2026.2.Mm, GO molecular function

Members (75):
- Atg2b (autophagy related 2B)
- Stard4 (StAR related lipid transfer domain containing 4)
- Pdzd8 (PDZ domain containing 8)
- Osbpl10 (oxysterol binding protein-like 10)
- Gramd1b (GRAM domain containing 1B)
- Osbpl6 (oxysterol binding protein-like 6)
- Abca3 (ATP-binding cassette, sub-family A member 3)
- Npc1 (NPC intracellular cholesterol transporter 1)
- Pitpnm2 (phosphatidylinositol transfer protein, membrane-associated 2)
- Osbpl5 (oxysterol binding protein-like 5)
- Abcg1 (ATP binding cassette subfamily G member 1)
- Prelid1 (PRELI domain containing 1)
- Scp2 (sterol carrier protein 2, liver)
- C2cd2l (C2 calcium-dependent domain containing 2-like)
- Apoa2 (apolipoprotein A-II)
- Stard7 (StAR related lipid transfer domain containing 7)
- Apoa4 (apolipoprotein A-IV)
- Osbpl3 (oxysterol binding protein-like 3)
- Stard3 (StAR related lipid transfer domain containing 3)
- Pitpnc1 (phosphatidylinositol transfer protein, cytoplasmic 1)
- Osbp (oxysterol binding protein)
- Bltp1 (bridge-like lipid transfer protein family member 1)
- Triap1 (TP53 regulated inhibitor of apoptosis 1)
- Prelid3a (PRELI domain containing 3A)
- Gltpd2 (glycolipid transfer protein domain containing 2)
- Cptp (ceramide-1-phosphate transfer protein)
- Gltp (glycolipid transfer protein)
- Pltp (phospholipid transfer protein)
- Pitpnm1 (phosphatidylinositol transfer protein, membrane-associated 1)
- Apoa1 (apolipoprotein A-I)
- Pitpnb (phosphatidylinositol transfer protein, beta)
- Abcg5 (ATP binding cassette subfamily G member 5)
- Plekha8 (pleckstrin homology domain containing A8)
- Abcg8 (ATP binding cassette subfamily G member 8)
- Nme4 (NME/NM23 nucleoside diphosphate kinase 4)
- Pitpna (phosphatidylinositol transfer protein, alpha)
- Vps13a (vacuolar protein sorting 13A)
- Osbpl2 (oxysterol binding protein-like 2)
- Npc2 (NPC intracellular cholesterol transporter 2)
- Prelid3b (PRELI domain containing 3B)
- Tspo (translocator protein)
- Tnfaip8l3 (tumor necrosis factor, alpha-induced protein 8-like 3)
- Cert1 (ceramide transporter 1)
- Bltp3b (bridge-like lipid transfer protein family member 3B)
- Esyt1 (extended synaptotagmin-like protein 1)
- Tmem63b (transmembrane protein 63b)
- Cidec (cell death-inducing DFFA-like effector c)
- Cidea (cell death-inducing DNA fragmentation factor, alpha subunit-like effector A)
- Vat1 (vesicle amine transport 1)
- Plekhj1 (pleckstrin homology domain containing J1)
- Apob (apolipoprotein B)
- Apoa5 (apolipoprotein A-V)
- Plekha3 (pleckstrin homology domain containing A3)
- Gramd1c (GRAM domain containing 1C)
- Gramd1a (GRAM domain containing 1A)
- Stard5 (StAR related lipid transfer domain containing 5)
- Osbpl7 (oxysterol binding protein-like 7)
- Pitpnm3 (PITPNM family member 3)
- Prelid2 (PRELI domain containing 2)
- Osbpl8 (oxysterol binding protein-like 8)
- Osbpl11 (oxysterol binding protein-like 11)
- Abca7 (ATP-binding cassette, sub-family A member 7)
- Star (steroidogenic acute regulatory protein)
- Ttpa (tocopherol (alpha) transfer protein)
- Atg2a (autophagy related 2A)
- Arv1 (ARV1 homolog, fatty acid homeostasis modulator)
- Mttp (microsomal triglyceride transfer protein)
- Cideb (cell death-inducing DNA fragmentation factor, alpha subunit-like effector B)
- Abca1 (ATP-binding cassette, sub-family A member 1)
- Apoe (apolipoprotein E)
- Vps13c (vacuolar protein sorting 13C)
- Osbpl9 (oxysterol binding protein-like 9)
- Pheta2 (PH domain containing endocytic trafficking adaptor 2)
- Fabp1 (fatty acid binding protein 1, liver)
- Pheta1 (PH domain containing endocytic trafficking adaptor 1)

Gene list: GOMF_LIPID_TRANSFER_ACTIVITY
lipid transfer activity
Exact source: GO:0120013
